Organism: Homo sapiens
Source: GTRD 20.06 (part 3 of 6)
Method: at least one ChIP-seq meta-cluster of the factor in the promoter, -1000 to +100 bp from the transcription start site

Bound genes, continued:
ENSG00000257052, ENSG00000257129, ENSG00000257135, ENSG00000257252, ENSG00000257303, ENSG00000257327, ENSG00000257355, ENSG00000257379, ENSG00000257433, ENSG00000257488, ENSG00000257489, ENSG00000257512, ENSG00000257520, ENSG00000257545, ENSG00000257622, ENSG00000257718, ENSG00000257800, ENSG00000257808, ENSG00000257839, ENSG00000257878, ENSG00000257921, ENSG00000258017, ENSG00000258018, ENSG00000258101, ENSG00000258186,
ENSG00000258230, ENSG00000258311, ENSG00000258325, ENSG00000258380, ENSG00000258425, ENSG00000258446, ENSG00000258457, ENSG00000258465, ENSG00000258469, ENSG00000258503, ENSG00000258539, ENSG00000258568, ENSG00000258569, ENSG00000258611, ENSG00000258633, ENSG00000258653, ENSG00000258655, ENSG00000258658, ENSG00000258677, ENSG00000258704, ENSG00000258728, ENSG00000258748, ENSG00000258777, ENSG00000258790, ENSG00000258881,
ENSG00000258924, ENSG00000258957, ENSG00000258971, ENSG00000258982, ENSG00000259053, ENSG00000259060, ENSG00000259066, ENSG00000259080, ENSG00000259088, ENSG00000259132, ENSG00000259164, ENSG00000259171, ENSG00000259215, ENSG00000259235, ENSG00000259236, ENSG00000259251, ENSG00000259319, ENSG00000259346, ENSG00000259347, ENSG00000259349, ENSG00000259354, ENSG00000259356, ENSG00000259424, ENSG00000259425, ENSG00000259467,
ENSG00000259522, ENSG00000259562, ENSG00000259577, ENSG00000259579, ENSG00000259595, ENSG00000259655, ENSG00000259675, ENSG00000259685, ENSG00000259687, ENSG00000259692, ENSG00000259712, ENSG00000259738, ENSG00000259753, ENSG00000259775, ENSG00000259784, ENSG00000259788, ENSG00000259826, ENSG00000259827, ENSG00000259843, ENSG00000259863, ENSG00000259867, ENSG00000259943, ENSG00000259984, ENSG00000260000, ENSG00000260018,
ENSG00000260057, ENSG00000260081, ENSG00000260093, ENSG00000260101, ENSG00000260148, ENSG00000260156, ENSG00000260170, ENSG00000260173, ENSG00000260209, ENSG00000260213, ENSG00000260219, ENSG00000260233, ENSG00000260274, ENSG00000260281, ENSG00000260282, ENSG00000260285, ENSG00000260342, ENSG00000260352, ENSG00000260403, ENSG00000260430, ENSG00000260443, ENSG00000260469, ENSG00000260475, ENSG00000260493, ENSG00000260498,
ENSG00000260526, ENSG00000260549, ENSG00000260565, ENSG00000260572, ENSG00000260608, ENSG00000260641, ENSG00000260657, ENSG00000260662, ENSG00000260669, ENSG00000260702, ENSG00000260714, ENSG00000260729, ENSG00000260735, ENSG00000260742, ENSG00000260774, ENSG00000260776, ENSG00000260778, ENSG00000260782, ENSG00000260806, ENSG00000260870, ENSG00000260874, ENSG00000260899, ENSG00000260927, ENSG00000260992, ENSG00000261002,
ENSG00000261029, ENSG00000261067, ENSG00000261071, ENSG00000261080, ENSG00000261130, ENSG00000261147, ENSG00000261202, ENSG00000261242, ENSG00000261303, ENSG00000261348, ENSG00000261349, ENSG00000261420, ENSG00000261423, ENSG00000261427, ENSG00000261431, ENSG00000261439, ENSG00000261459, ENSG00000261485, ENSG00000261487, ENSG00000261514, ENSG00000261553, ENSG00000261574, ENSG00000261575, ENSG00000261595, ENSG00000261717,
ENSG00000261804, ENSG00000261832, ENSG00000261884, ENSG00000262074, ENSG00000262099, ENSG00000262302, ENSG00000262304, ENSG00000262481, ENSG00000262587, ENSG00000262660, ENSG00000262703, ENSG00000262728, ENSG00000262879, ENSG00000263020, ENSG00000263063, ENSG00000263146, ENSG00000263212, ENSG00000263293, ENSG00000263307, ENSG00000263370, ENSG00000263620, ENSG00000263627, ENSG00000263709, ENSG00000263809, ENSG00000263884,
ENSG00000263934, ENSG00000264070, ENSG00000264187, ENSG00000264300, ENSG00000264443, ENSG00000264538, ENSG00000264545, ENSG00000264589, ENSG00000264630, ENSG00000264668, ENSG00000264772, ENSG00000264914, ENSG00000264920, ENSG00000265008, ENSG00000265257, ENSG00000265342, ENSG00000265451, ENSG00000265818, ENSG00000266036, ENSG00000266202, ENSG00000266473, ENSG00000266575, ENSG00000266718, ENSG00000266824, ENSG00000266844,
ENSG00000266904, ENSG00000266913, ENSG00000266969, ENSG00000267001, ENSG00000267002, ENSG00000267036, ENSG00000267047, ENSG00000267048, ENSG00000267059, ENSG00000267110, ENSG00000267120, ENSG00000267125, ENSG00000267140, ENSG00000267173, ENSG00000267179, ENSG00000267188, ENSG00000267191, ENSG00000267228, ENSG00000267278, ENSG00000267280, ENSG00000267282, ENSG00000267299, ENSG00000267314, ENSG00000267321, ENSG00000267322,
ENSG00000267334, ENSG00000267340, ENSG00000267395, ENSG00000267416, ENSG00000267422, ENSG00000267432, ENSG00000267472, ENSG00000267475, ENSG00000267477, ENSG00000267506, ENSG00000267530, ENSG00000267532, ENSG00000267552, ENSG00000267598, ENSG00000267629, ENSG00000267642, ENSG00000267676, ENSG00000267737, ENSG00000267740, ENSG00000267750, ENSG00000267751, ENSG00000267760, ENSG00000267778, ENSG00000267827, ENSG00000267852,
ENSG00000267858, ENSG00000267905, ENSG00000267952, ENSG00000267986, ENSG00000268061, ENSG00000268107, ENSG00000268133, ENSG00000268173, ENSG00000268186, ENSG00000268230, ENSG00000268364, ENSG00000268400, ENSG00000268510, ENSG00000268564, ENSG00000268643, ENSG00000268744, ENSG00000268750, ENSG00000268790, ENSG00000268858, ENSG00000268870, ENSG00000268889, ENSG00000269019, ENSG00000269038, ENSG00000269054, ENSG00000269107,
ENSG00000269139, ENSG00000269145, ENSG00000269303, ENSG00000269307, ENSG00000269388, ENSG00000269473, ENSG00000269476, ENSG00000269514, ENSG00000269533, ENSG00000269547, ENSG00000269590, ENSG00000269755, ENSG00000269859, ENSG00000269896, ENSG00000269921, ENSG00000269939, ENSG00000269961, ENSG00000270024, ENSG00000270111, ENSG00000270136, ENSG00000270149, ENSG00000270177, ENSG00000270299, ENSG00000270316, ENSG00000270344,
ENSG00000270419, ENSG00000270504, ENSG00000270562, ENSG00000270604, ENSG00000270607, ENSG00000270761, ENSG00000270775, ENSG00000270866, ENSG00000270872, ENSG00000270876, ENSG00000270980, ENSG00000270982, ENSG00000271022, ENSG00000271040, ENSG00000271042, ENSG00000271099, ENSG00000271119, ENSG00000271192, ENSG00000271200, ENSG00000271251, ENSG00000271335, ENSG00000271380, ENSG00000271443, ENSG00000271538, ENSG00000271576,
ENSG00000271727, ENSG00000271741, ENSG00000271784, ENSG00000271849, ENSG00000271853, ENSG00000271855, ENSG00000271857, ENSG00000271888, ENSG00000271938, ENSG00000271949, ENSG00000271980, ENSG00000272068, ENSG00000272081, ENSG00000272086, ENSG00000272104, ENSG00000272139, ENSG00000272146, ENSG00000272162, ENSG00000272172, ENSG00000272205, ENSG00000272259, ENSG00000272269, ENSG00000272273, ENSG00000272277, ENSG00000272410,
ENSG00000272438, ENSG00000272459, ENSG00000272523, ENSG00000272524, ENSG00000272556, ENSG00000272562, ENSG00000272617, ENSG00000272645, ENSG00000272647, ENSG00000272657, ENSG00000272662, ENSG00000272663, ENSG00000272677, ENSG00000272679, ENSG00000272692, ENSG00000272693, ENSG00000272694, ENSG00000272721, ENSG00000272734, ENSG00000272741, ENSG00000272752, ENSG00000272762, ENSG00000272772, ENSG00000272822, ENSG00000272853,
ENSG00000272869, ENSG00000272888, ENSG00000272894, ENSG00000272896, ENSG00000272916, ENSG00000272921, ENSG00000272931, ENSG00000272933, ENSG00000272967, ENSG00000272969, ENSG00000272980, ENSG00000272994, ENSG00000273004, ENSG00000273015, ENSG00000273025, ENSG00000273049, ENSG00000273062, ENSG00000273084, ENSG00000273106, ENSG00000273154, ENSG00000273155, ENSG00000273171, ENSG00000273179, ENSG00000273184, ENSG00000273189,
ENSG00000273217, ENSG00000273249, ENSG00000273269, ENSG00000273270, ENSG00000273297, ENSG00000273340, ENSG00000273345, ENSG00000273432, ENSG00000273537, ENSG00000273654, ENSG00000273674, ENSG00000273701, ENSG00000273724, ENSG00000273734, ENSG00000273796, ENSG00000273812, ENSG00000273870, ENSG00000273998, ENSG00000274020, ENSG00000274086, ENSG00000274259, ENSG00000274269, ENSG00000274322, ENSG00000274430, ENSG00000274547,
ENSG00000274605, ENSG00000274637, ENSG00000274721, ENSG00000274760, ENSG00000274775, ENSG00000274798, ENSG00000274874, ENSG00000274922, ENSG00000274934, ENSG00000275198, ENSG00000275227, ENSG00000275294, ENSG00000275372, ENSG00000275395, ENSG00000275468, ENSG00000275559, ENSG00000275613, ENSG00000275634, ENSG00000275645, ENSG00000275646, ENSG00000275666, ENSG00000275674, ENSG00000276089, ENSG00000276116, ENSG00000276185,
ENSG00000276302, ENSG00000276386, ENSG00000276538, ENSG00000276609, ENSG00000276718, ENSG00000276784, ENSG00000276805, ENSG00000276991, ENSG00000277013, ENSG00000277072, ENSG00000277108, ENSG00000277142, ENSG00000277324, ENSG00000277444, ENSG00000277460, ENSG00000277465, ENSG00000277502, ENSG00000277524, ENSG00000277602, ENSG00000277718, ENSG00000277782, ENSG00000277830, ENSG00000277922, ENSG00000277967, ENSG00000277968,
ENSG00000277994, ENSG00000278013, ENSG00000278020, ENSG00000278050, ENSG00000278144, ENSG00000278200, ENSG00000278324, ENSG00000278400, ENSG00000278451, ENSG00000278905, ENSG00000278922, ENSG00000278934, ENSG00000278952, ENSG00000278963, ENSG00000278966, ENSG00000278982, ENSG00000278993, ENSG00000279005, ENSG00000279036, ENSG00000279063, ENSG00000279071, ENSG00000279114, ENSG00000279129, ENSG00000279140, ENSG00000279161,
ENSG00000279212, ENSG00000279227, ENSG00000279255, ENSG00000279257, ENSG00000279259, ENSG00000279268, ENSG00000279283, ENSG00000279306, ENSG00000279322, ENSG00000279329, ENSG00000279363, ENSG00000279394, ENSG00000279407, ENSG00000279422, ENSG00000279446, ENSG00000279491, ENSG00000279536, ENSG00000279576, ENSG00000279584, ENSG00000279601, ENSG00000279602, ENSG00000279613, ENSG00000279663, ENSG00000279673, ENSG00000279691,
ENSG00000279692, ENSG00000279757, ENSG00000279771, ENSG00000279781, ENSG00000279799, ENSG00000279809, ENSG00000279827, ENSG00000279840, ENSG00000279859, ENSG00000279861, ENSG00000279865, ENSG00000279879, ENSG00000279886, ENSG00000279901, ENSG00000279939, ENSG00000279988, ENSG00000280040, ENSG00000280042, ENSG00000280046, ENSG00000280053, ENSG00000280122, ENSG00000280129, ENSG00000280152, ENSG00000280155, ENSG00000280160,
ENSG00000280161, ENSG00000280186, ENSG00000280187, ENSG00000280194, ENSG00000280233, ENSG00000280247, ENSG00000280277, ENSG00000280303, ENSG00000280310, ENSG00000280321, ENSG00000280331, ENSG00000280351, ENSG00000280367, ENSG00000280417, ENSG00000280426, ENSG00000280440, ENSG00000280530, ENSG00000280571, ENSG00000280607, ENSG00000280671, ENSG00000280717, ENSG00000280734, ENSG00000280778, ENSG00000280890, ENSG00000280893,
ENSG00000280987, ENSG00000281010, ENSG00000281311, ENSG00000281501, ENSG00000281721, ENSG00000281808, ENSG00000282278, ENSG00000282381, ENSG00000282682, ENSG00000282827, ENSG00000282836, ENSG00000282840, ENSG00000282897, ENSG00000282907, ENSG00000282933, ENSG00000282988, ENSG00000282996, ENSG00000283108, ENSG00000283138, ENSG00000283143, ENSG00000283189, ENSG00000283196, ENSG00000283201, ENSG00000283208, ENSG00000283224,
ENSG00000283233, ENSG00000283321, ENSG00000283352, ENSG00000283411, ENSG00000283485, ENSG00000283528, ENSG00000283549, ENSG00000283563, ENSG00000283580, ENSG00000283590, ENSG00000283619, ENSG00000283635, ENTPD1-AS1, ENTPD2, ENTPD3-AS1, ENTPD4, ENTPD5, ENTPD6, ENTPD7, ENTPD8, ENTR1, ENTREP3, ENY2, EOGT, EOLA1,
EOLA1-DT, EOLA2, EOLA2-DT, EP300, EP300-AS1, EP400, EP400P1, EPAS1, EPB41, EPB41L1, EPB41L2, EPB41L4B, EPB41L5, EPC1, EPC1-AS1, EPC2, EPCAM, EPCIP, EPCIP-AS1, EPG5, EPHA10, EPHA2, EPHA3, EPHA4, EPHA7,
EPHB1, EPHB2, EPHB3, EPHB4, EPHB6, EPHX1, EPHX2, EPHX3, EPM2A, EPM2A-DT, EPM2AIP1, EPN1, EPN2, EPN3, EPOR, EPPK1, EPRS1, EPS15, EPS15L1, EPS8, EPS8L1, EPS8L2, EPS8L3, ERAL1, ERAP1,
ERBB2, ERBB3, ERBB4, ERBIN, ERC1, ERCC1, ERCC2, ERCC3, ERCC4, ERCC5, ERCC6, ERCC6L, ERCC6L2, ERCC6L2-AS1, ERF, ERFE, ERGIC1, ERGIC2, ERGIC3, ERH, ERI1, ERI2, ERICH1, ERICH3, ERLEC1,
ERLIN1, ERLIN2, ERMAP, ERMARD, ERMN, ERMP1, ERN1, ERO1A, ERO1B, ERP29, ERP44, ERRFI1, ERVK3-1, ESCO1, ESCO2, ESD, ESF1, ESPL1, ESPN, ESPNL, ESR1, ESR2, ESRP1, ESRP2, ESRRA,
ESS2, ESYT1, ESYT2, ESYT3, ETF1, ETFB, ETFBKMT, ETFDH, ETFRF1, ETHE1, ETNK1, ETNK1-DT, ETNK2, ETS1, ETS2, ETV1, ETV2, ETV3, ETV4, ETV5, ETV6, EVI5, EVI5L, EVL, EVPL,
EVPLL, EWSAT1, EWSR1, EXD1, EXD2, EXD3, EXO1, EXO5, EXOC1, EXOC2, EXOC3, EXOC3L1, EXOC3L4, EXOC4, EXOC5, EXOC6, EXOC6B, EXOC7, EXOG, EXOSC10, EXOSC3, EXOSC4, EXOSC5, EXOSC6, EXOSC7,
EXOSC8, EXOSC9, EXPH5, EXT1, EXTL2, EXTL3, EXTL3-AS1, EYA2, EYA3, EYA4, EZH1, EZH2, EZR, F10, F11R, F12, F2RL1, F3, F8, FA2H, FAABTP, FAAH, FAAP100, FAAP20, FAAP24,
FABP1, FABP3, FABP5P3, FABP7, FADD, FADS1, FADS2, FADS3, FAF1, FAF2, FAH, FAHD1, FAHD2A, FAIM2, FALEC, FAM107B, FAM110A, FAM110B, FAM111A, FAM111A-DT, FAM114A1, FAM114A2, FAM117A, FAM117B, FAM120A,
FAM120AOS, FAM120B, FAM120C, FAM124A, FAM131A, FAM131B, FAM131B-AS2, FAM131C, FAM133A, FAM133B, FAM135A, FAM135B, FAM13A, FAM13B, FAM13C, FAM149A, FAM151B, FAM151B-DT, FAM161A, FAM161B, FAM162A, FAM167A, FAM168A, FAM168B, FAM169A,
FAM169BP, FAM171A1, FAM171A2, FAM171B, FAM174B, FAM174C, FAM178B, FAM181A, FAM181A-AS1, FAM181B, FAM185A, FAM186A, FAM187A, FAM193B, FAM199X, FAM204A, FAM20B, FAM20C, FAM216A, FAM217B, FAM219A, FAM219B, FAM21EP, FAM220A, FAM221A,
FAM221B, FAM222A, FAM222A-AS1, FAM222B, FAM227B, FAM228B, FAM234A, FAM237A, FAM241B, FAM27C, FAM32A, FAM3A, FAM3C, FAM43A, FAM47E, FAM47E-STBD1, FAM50A, FAM53A, FAM53B, FAM76A, FAM76B, FAM78B, FAM81A, FAM86B1, FAM86B3P,
FAM86C1P, FAM86C2P, FAM86DP, FAM86EP, FAM86FP, FAM86GP, FAM86HP, FAM86JP, FAM86KP, FAM89A, FAM89B, FAM8A1, FAM91A1, FAN1, FANCA, FANCB, FANCD2, FANCE, FANCG, FANCI, FANCL, FANCM, FANK1, FAR1, FAR2,
FARP1, FARP2, FARS2, FARSA, FARSB, FAS, FASN, FASTK, FASTKD1, FASTKD2, FASTKD4, FASTKD5, FAT1, FAT3, FAUP4, FAXC, FAXDC2, FBF1, FBH1, FBL, FBLIM1, FBLL1, FBLN1, FBN2, FBN3,
FBP1, FBRS, FBRSL1, FBXL12, FBXL13, FBXL14, FBXL15, FBXL16, FBXL17, FBXL19, FBXL19-AS1, FBXL2, FBXL20, FBXL3, FBXL4, FBXL5, FBXL6, FBXL8, FBXL9P, FBXO10, FBXO15, FBXO17, FBXO2, FBXO21, FBXO22,
FBXO24, FBXO25, FBXO27, FBXO28, FBXO30, FBXO31, FBXO32, FBXO33, FBXO34, FBXO34-AS1, FBXO36, FBXO38, FBXO4, FBXO41, FBXO42, FBXO43, FBXO45, FBXO48, FBXO5, FBXO6, FBXO7, FBXO9, FBXW11, FBXW2, FBXW4,
FBXW5, FBXW7, FBXW8, FBXW9, FCF1, FCGR2A, FCGRT, FCHO1, FCHO2, FCHSD1, FCHSD2, FCSK, FDFT1, FDX1, FDX2, FDXACB1, FDXR, FECH, FEM1A, FEM1AP3, FEM1B, FEM1C, FEN1, FER, FER1L4,
FERMT1, FERMT2, FERRY3, FEZ2, FGA, FGD1, FGD3, FGD4, FGD5-AS1, FGD6, FGF11, FGF12, FGF12-AS2, FGF14-AS2, FGF17, FGF18, FGF2, FGF22, FGF8, FGF9, FGFBP3, FGFR1, FGFR1OP2, FGFR2, FGFR3,
FGFR3P6, FGFR4, FGFRL1, FGGY, FGL1, FH, FHAD1, FHIP1A, FHIP1A-DT, FHIP1B, FHIP2A, FHIP2B, FHL1, FHL1P1, FHL3, FHOD1, FHOD3, FIBCD1, FIBP, FICD, FIG4, FIGNL1, FIGNL2-DT, FIP1L1, FIRRM,
FIS1, FITM2, FIZ1, FJX1, FKBP10, FKBP14, FKBP15, FKBP1A, FKBP1B, FKBP2, FKBP3, FKBP4, FKBP5, FKBP7, FKBP9, FKBP9P1, FKBPL, FKRP, FKTN-AS1, FLAD1, FLCN, FLII, FLJ13224, FLJ30679, FLJ33534,
FLJ38576, FLNA, FLNB, FLNB-AS1, FLNC-AS1, FLOT1, FLOT2, FLT3LG, FLVCR1, FLVCR1-DT, FLVCR2, FLYWCH1, FLYWCH2, FMC1, FMC1-LUC7L2, FMN1, FMN2, FMNL1, FMNL1-AS1, FMNL2, FMNL3, FMO5, FMR1, FMR1-AS1, FN1,
FN3KRP, FNBP1, FNBP1L, FNBP4, FNDC10, FNDC11, FNDC3A, FNDC3B, FNDC5, FNIP1, FNIP2, FNTA, FNTB, FO704657.1, FOCAD, FOCAD-AS1, FOLR1, FOS, FOSB, FOSL1, FOSL2, FOSL2-AS1, FOXA1, FOXA2, FOXA3,
FOXC2, FOXD3, FOXD3-AS1, FOXF2, FOXI3, FOXJ1, FOXJ2, FOXJ3, FOXK1, FOXK2, FOXL1, FOXM1, FOXN2, FOXN3, FOXN3-AS1, FOXN4, FOXO1, FOXO3, FOXO4, FOXP1, FOXP2, FOXP4, FOXP4-AS1, FOXQ1, FOXRED1,
FOXRED2, FOXS1, FPGS, FPGT, FPGT-TNNI3K, FRA10AC1, FRAS1, FRAT1, FRAT2, FREM1, FRG1, FRG1-DT, FRG1BP, FRG1CP, FRG1HP, FRMD3, FRMD3-AS1, FRMD4A, FRMD5, FRMD6, FRMD6-AS1, FRMD8, FRRS1, FRS2, FRS3,
FRY, FRYL, FSAF1, FSCN1, FSD1, FSD1L, FSIP1, FST, FSTL3, FSTL5, FTCD, FTH1, FTL, FTO, FTSJ3, FTX, FUBP1, FUBP3, FUCA1, FUCA2, FUNDC1, FUNDC2, FUS, FUT4, FUT5,
FUT6, FUT8, FUZ, FXN, FXR1, FXR2, FXYD2, FXYD3, FXYD5, FXYD6, FXYD6-FXYD2, FXYD7, FYCO1, FYN, FYRD1, FYTTD1, FZD1, FZD2, FZD4, FZD4-DT, FZD5, FZD7, FZD8, FZD9, FZR1,
G0S2, G2E3, G3BP1, G3BP2, G6PC3, G6PD, GAA, GAB1, GAB2, GAB3, GABARAP, GABARAPL1, GABARAPL2, GABBR1, GABBR2, GABPA, GABPB1, GABRQ, GACAT2, GAD1, GAD2, GADD45A, GADD45B, GADD45G, GADD45GIP1,
GAK, GAL3ST3, GAL3ST4, GALC, GALE, GALK1, GALK2, GALM, GALNS, GALNT11, GALNT12, GALNT14, GALNT2, GALNT4, GALNT6, GALNT7, GALNT7-DT, GALNT8, GALNT9, GALT, GAMT, GANAB, GANC, GAP43, GAPDH,
GAR1, GAR1-DT, GAREM1, GAREM2, GARIN5A, GARNL3, GARRE1, GARS1, GART, GAS1, GAS1RR, GAS2, GAS2L1, GAS2L3, GAS5, GAS6, GAS6-DT, GAS7, GATA2, GATA3, GATA3-AS1, GATA4, GATA6, GATA6-AS1, GATAD1,
GATAD2A, GATAD2B, GATB, GATC, GATD1, GATD1-DT, GBA1, GBA1LP, GBF1, GBGT1, GBX1, GBX2, GBX2-AS1, GCA, GCAT, GCAWKR, GCC1, GCC2, GCC2-AS1, GCDH, GCFC2, GCH1, GCHFR, GCK, GCLC,
GCLM, GCNT1, GCNT4, GCOM1, GCSH, GDAP1, GDAP2, GDE1, GDF1, GDF11, GDF15, GDF5, GDF9, GDI1, GDI2, GDPD1, GDPD3, GDPD5, GDPGP1, GEM, GEMIN2, GEMIN4, GEMIN5, GEMIN6, GEMIN7,
GEMIN8, GEN1, GET1, GET3, GET4, GFAP, GFER, GFI1, GFI1B, GFM1, GFM2, GFOD1, GFOD2, GFOD3P, GFPT1, GFPT2, GFRA1, GFUS, GFY, GGA1, GGA2, GGA3, GGACT, GGCT, GGCTP1,
GGCX, GGH, GGN, GGNBP2, GGPS1, GGT5, GGT7, GHR, GHRL, GID4, GID8, GIGYF2, GIHCG, GIMAP2, GIN1, GINM1, GINS1, GINS2, GINS3, GINS4, GIPC1, GIPC2, GIPR, GIT1, GJA1,
GJA3, GJB2, GJC1, GJD3, GK, GK5, GKAP1, GLA, GLB1, GLB1L, GLB1L2, GLCCI1, GLCE, GLDC, GLE1, GLG1, GLI1, GLI2, GLI3, GLI4, GLIPR1L1, GLIPR1L2, GLIPR2, GLIS1, GLIS2,
GLIS2-AS1, GLIS3, GLMN, GLMP, GLOD4, GLRA1, GLRX, GLRX2, GLRX3, GLRX5, GLS, GLS2, GLT8D1, GLT8D2, GLTC1, GLTP, GLUD1, GLUD1P2, GLUD1P3, GLUL, GLYCTK, GLYR1, GM2A, GMCL1, GMDS,
GMEB1, GMEB2, GMFB, GMIP, GMNN, GMPPA, GMPPB, GMPR, GMPR2, GMPS, GNA11, GNA13, GNAI1, GNAI2, GNAI3, GNAL, GNAO1, GNAO1-DT, GNAQ, GNAS, GNAT2, GNAZ, GNB1, GNB1-DT, GNB1L,
GNB2, GNB4, GNB5, GNE, GNG10, GNG12, GNG12-AS1, GNG13, GNG2, GNG3, GNG4, GNG7, GNL1, GNL2, GNL3, GNMT, GNPAT, GNPDA2, GNPNAT1, GNPTAB, GNPTG, GNRHR2, GNS, GOLGA1, GOLGA2,
GOLGA3, GOLGA5, GOLGA6L7, GOLGA6L9, GOLGA7, GOLGA7B, GOLGA7B-DT, GOLGA8A, GOLGA8B, GOLGB1, GOLIM4, GOLM2, GOLPH3, GOLPH3L, GOLT1A, GOLT1B, GON4L, GON7, GOPC, GORAB, GORAB-AS1, GORASP1, GORASP2, GOT1, GOT1-DT,
GOT2, GPAA1, GPALPP1, GPAM, GPANK1, GPAT3, GPAT4, GPATCH11, GPATCH2, GPATCH2L, GPATCH3, GPATCH4, GPATCH8, GPBP1, GPBP1L1, GPC1, GPC1-AS1, GPC2, GPC3, GPC4, GPC5, GPC6, GPCPD1, GPD1, GPD1L,
GPD2, GPER1, GPHA2, GPHN, GPHRA, GPHRB, GPI, GPLD1, GPM6A, GPM6A-AS1, GPM6B, GPN1, GPN2, GPN3, GPNMB, GPR107, GPR137, GPR137C, GPR143, GPR146, GPR153, GPR155, GPR156, GPR157, GPR158,
GPR158-AS1, GPR160, GPR161, GPR162, GPR173, GPR176, GPR176-DT, GPR19, GPR20, GPR3, GPR35, GPR37, GPR37L1, GPR39, GPR4, GPR6, GPR63, GPR68, GPR78, GPRACR, GPRASP1, GPRASP2, GPRC5A, GPRC5B, GPRC5C,
GPRIN1, GPRIN3, GPS1, GPSM1, GPSM3, GPT, GPT2, GPX1, GPX3, GPX4, GPX7, GRAMD1A, GRAMD1C, GRAMD2B, GRAMD4, GRB10, GRB14, GRB2, GRB7, GREB1, GRHL2-DT, GRHL3, GRHPR, GRIA2, GRIA3,
GRID2IP, GRIFIN, GRIK3, GRIK4, GRIK5, GRIN1, GRIN2D, GRINA, GRIP2, GRIPAP1, GRK1, GRK3, GRK3-AS1, GRK4, GRK5, GRK6, GRM1, GRM2, GRM3, GRM4, GRM8, GRN, GRPEL1, GRPEL2, GRSF1,
GRTP1, GRWD1, GSAP, GSC, GSDMA, GSDMD, GSE1, GSE1-AS1, GSG1L, GSK3A, GSK3B, GSK3B-DT, GSKIP, GSN, GSN-AS1, GSPT1, GSPT2, GSR, GSS, GSTA4, GSTCD, GSTK1, GSTM2, GSTM3, GSTM4,
GSTP1, GSTZ1, GSX1, GTF2A1, GTF2A1-AS1, GTF2A2, GTF2B, GTF2E1, GTF2F1, GTF2F2, GTF2H1, GTF2H2C, GTF2H3, GTF2H4, GTF2H5, GTF2I, GTF2IP12, GTF2IP4, GTF2IRD1, GTF2IRD1P1, GTF3A, GTF3C1, GTF3C2, GTF3C2-AS2, GTF3C3,
GTF3C4, GTF3C5, GTF3C6, GTPBP1, GTPBP2, GTPBP3, GTPBP4, GTPBP6, GTPBP8, GTSE1, GTSE1-DT, GUCD1, GUK1, GULP1, GUSB, GUSBP1, GUSBP11, GUSBP2, GVQW3, GXYLT1, GYG1, GYG2, GYS1, GZF1, H1-0,
H1-10, H1-2, H1-4, H1-5, H1-9P, H2AC11, H2AC12, H2AC13, H2AC15, H2AC16, H2AC17, H2AC20, H2AC21, H2AC25, H2AC4, H2AC6, H2AC7, H2AC8, H2AX, H2AZ1, H2AZ2, H2AZ2-DT, H2BC11, H2BC12, H2BC13,
H2BC15, H2BC16P, H2BC17, H2BC18, H2BC21, H2BC26, H2BC5, H2BC6, H2BC7, H2BC8, H2BC9, H3-3A, H3-3B, H3C1, H3C10, H3C11, H3C12, H3C13, H3C4, H3C6, H3C9P, H4C1, H4C11, H4C12, H4C13,
H4C16, H4C2, H4C3, H4C4, H4C5, H4C6, H4C8, H6PD, HAAO, HABP4, HACD1, HACD2, HACD3, HACE1, HACL1, HACL2, HADH, HADHA, HADHB, HAGH, HAGHL, HAGLR, HAL, HAND1, HAP1,
HAPLN4, HAPSTR1, HAPSTR2, HARBI1, HARS1, HARS2, HAS2, HAS2-AS1, HAS3, HASPIN, HAT1, HAUS1, HAUS2, HAUS3, HAUS4, HAUS5, HAUS5-DT, HAUS6, HAUS7, HAUS8, HAVCR2, HAX1, HBEGF, HBM, HBP1,
HBS1L, HCCS, HCCS-DT, HCFC1, HCFC1R1, HCFC2, HCG15, HCG18, HCG27, HCG9, HCN3, HCP5, HCRTR1, HDAC1, HDAC10, HDAC11, HDAC11-AS1, HDAC2, HDAC3, HDAC4, HDAC4-AS1, HDAC5, HDAC6, HDAC7, HDAC9,
HDDC3, HDGF, HDGFL2, HDGFL3, HDHD2, HDHD3, HDHD5, HDHD5-AS1, HDIP1, HDLBP, HDX, HEATR1, HEATR3, HEATR4, HEATR5A, HEATR5A-DT, HEATR5B, HEATR6, HEBP1, HEBP2, HECA, HECTD1, HECTD2, HECTD3, HECTD4,
HEG1, HEIH, HELB, HELQ, HELZ, HELZ2, HEMK1, HEMK2, HERC1, HERC2P2, HERC3, HERC4, HERC5, HERPUD1, HERPUD2, HERPUD2-AS1, HES1, HES2, HES4, HES6, HES7, HEXA, HEXA-AS1, HEXB, HEXD,
HEXIM1, HEXIM2, HEXIM2-AS2, HEY1, HEY2, HEY2-AS1, HGH1, HGS, HGSNAT, HHATL, HHEX, HHIP, HHIP-AS1, HIBADH, HIBCH, HIC1, HIC2, HID1, HIF1A, HIF1AN, HIF3A, HIGD1A, HIGD2A, HIGD2B, HILPDA,
HILPDA-AS1, HINFP, HINT1, HINT2, HINT3, HIP1, HIP1R, HIPK1, HIPK1-AS1, HIPK2, HIPK3, HIRA, HIRIP3, HIST1H3B, HIVEP1, HIVEP2, HIVEP3, HJURP, HJV, HK1, HK2, HK2-DT, HLA-DMA, HLA-E, HLA-F,
HLA-F-AS1, HLCS, HLCS-AS1, HLF, HLTF, HLTF-AS1, HLX, HM13, HM13-AS1, HMBOX1, HMBS, HMCES, HMG20A, HMG20B, HMGA1, HMGA2, HMGA2-AS1, HMGB1, HMGB2, HMGB3, HMGB3P22, HMGCL, HMGCLL1, HMGCS1, HMGN1,
HMGN2, HMGN3, HMGN4, HMGN5, HMGXB3, HMGXB4, HMMR, HMOX1, HMOX2, HMSD, HNF1A-AS1, HNF4A, HNMT, HNRNPA0, HNRNPA2B1, HNRNPAB, HNRNPC, HNRNPD, HNRNPDL, HNRNPF, HNRNPH2, HNRNPH3, HNRNPK, HNRNPL, HNRNPLL,
HNRNPM, HNRNPR, HNRNPU, HNRNPUL1, HNRNPUL2, HNRNPUL2-BSCL2, HOATZ, HOMER1, HOMER2, HOMER3, HOMEZ, HOOK2, HOOK3, HORMAD2, HORMAD2-AS1, HOXA10-AS, HOXA13, HOXA4, HOXA5, HOXA6, HOXB13, HOXB5, HOXC10, HOXC13, HOXC5,
HOXD1, HOXD10, HOXD11, HP1BP3, HPCA, HPCAL1, HPCAL4, HPDL, HPF1, HPN, HPRT1, HPS3, HPS4, HPS5, HPSE, HR, HRAS, HRH1, HRH2, HRH3, HRK, HROB, HS1BP3, HS2ST1, HS3ST2,
HS3ST3A1, HS3ST3B1, HS6ST1, HSBP1, HSBP1L1, HSCB, HSD11B1-AS1, HSD11B1L, HSD11B2, HSD17B1-AS1, HSD17B10, HSD17B11, HSD17B12, HSD17B4, HSD17B7, HSD17B7P2, HSD17B8, HSD3B7, HSD52, HSDL1, HSDL2, HSF1, HSF2, HSF2BP, HSF4,
HSH2D, HSP90AA1, HSP90AB1, HSP90B1, HSPA12A, HSPA13, HSPA14, HSPA1A, HSPA1B, HSPA1L, HSPA2, HSPA2-AS1, HSPA4, HSPA4L, HSPA5, HSPA5-DT, HSPA6, HSPA8, HSPA9, HSPB1, HSPB2, HSPB2-C11orf52, HSPB6, HSPB7, HSPB9,
HSPBAP1, HSPBP1, HSPD1, HSPE1, HSPE1-MOB4, HSPG2, HSPH1, HTATSF1, HTD2, HTR1A, HTR3A, HTR5A, HTR7, HTR7P1, HTRA1, HTRA2, HTT, HTT-AS, HUNK, HUS1, HUWE1, HVCN1, HYAL1, HYAL2, HYAL3,
HYCC1, HYCC2, HYOU1, HYPK, IARS1, IARS2, IBA57, IBA57-DT, IBTK, ICA1, ICA1L, ICAM1, ICAM2, ICAM3, ICAM4-AS1, ICAM5, ICE1, ICE2, ICMT, ICMT-DT, ID1, ID2, ID2-AS1, ID3, ID4,
IDE, IDH1, IDH1-AS1, IDH2, IDH3A, IDH3B, IDH3G, IDI1, IDNK, IDS, IDUA, IER2, IER3, IER3IP1, IER5, IER5L, IFFO1, IFFO2, IFI16, IFI27L2, IFI30, IFI35, IFI44, IFIH1, IFIT1,
IFIT5, IFNAR1, IFNAR2, IFNGR1, IFNGR2, IFNL1, IFRD1, IFRD2, IFT122, IFT140, IFT20, IFT22, IFT25, IFT27, IFT38, IFT43, IFT46, IFT52, IFT54, IFT56, IFT57, IFT70A, IFT74, IFT74-AS1, IFT80,
IFT81, IFT88, IFTAP, IGBP1, IGDCC3, IGF1R, IGF2, IGF2BP1, IGF2BP2, IGF2BP3, IGF2R, IGFBP1, IGFBP3, IGFBP4, IGFBP5, IGFBP6, IGFBP7, IGFLR1, IGFN1, IGHMBP2, IGKV6D-41, IGSF11, IGSF3, IGSF8, IGSF9,
IGSF9B, IK, IKBIP, IKBKG, IKZF3, IKZF4, IKZF5, IL10RA, IL10RB, IL11, IL11RA, IL12A, IL13RA1, IL17D, IL17RA, IL17RB, IL17RC, IL17RD, IL17REL, IL1A, IL1R1, IL1RAP, IL21R, IL27RA, IL32

Factor: KLF9 (KLF transcription factor 9)
